Compounds and their targets, Probes & Drugs
Organism: Homo sapiens

H-Dmt-Aba-Gly-NH-CH2-Ph: OPRD1 (biochemical pActivity 7.96); OPRM1 (biochemical pActivity 9.34)
R-6890: OPRD1 (biochemical pActivity 8.0); OPRK1 (biochemical pActivity 8.0); OPRM1 (biochemical pActivity 8.0)
PD091911: OPRD1 (biochemical pActivity 8.01)
nalmefene: OPRD1 (biochemical pActivity 8.01); OPRK1 (biochemical pActivity 9.25); OPRM1 (biochemical pActivity 9.28)
SL-3111: OPRD1 (biochemical pActivity 8.02); OPRM1 (biochemical pActivity 4.96)
SNC-80: OPRD1 (biochemical pActivity 8.03)
Metazocine: OPRD1 (biochemical pActivity 8.05); OPRK1 (biochemical pActivity 8.05); OPRM1 (biochemical pActivity 8.05)
naloxonazine: OPRD1 (biochemical pActivity 8.07)
Naltrexone-6-alpha-ol: OPRD1 (biochemical pActivity 8.08); OPRK1 (biochemical pActivity 8.08); OPRM1 (biochemical pActivity 8.08)
PD091927: OPRD1 (biochemical pActivity 8.09)
ALFENTANIL: OPRD1 (biochemical pActivity 8.09); OPRK1 (biochemical pActivity 8.09); OPRM1 (biochemical pActivity 8.09)
H-Dmt-Tic-Glu-Dap(6DMN)-NH(2): OPRD1 (biochemical pActivity 8.11); OPRM1 (biochemical pActivity 6.05)
H-Dmt-Tic-(2R,3S)-beta-MeCha-Phe-NH2: OPRD1 (biochemical pActivity 8.15); OPRM1 (biochemical pActivity 6.7)
H-Dmt-Tic-NH-CH2-CH2-NH2: OPRD1 (biochemical pActivity 8.17); OPRM1 (biochemical pActivity 7.55)
BNTX: OPRD1 (biochemical pActivity 8.1; cellular pActivity 8.5); OPRM1 (biochemical pActivity 7.88; cellular pActivity 7.97); OPRK1 (biochemical pActivity 7.32; cellular pActivity 7.52)
BUTORPHAN: OPRD1 (biochemical pActivity 8.23; cellular pActivity 8.23); OPRM1 (biochemical pActivity 9.64; cellular pActivity 8.8); OPRK1 (biochemical pActivity 10.1; cellular pActivity 9.5)
PD185762: OPRD1 (biochemical pActivity 8.29; cellular pActivity 8.28); OPRM1 (biochemical pActivity 7.21; cellular pActivity 8.28)
Dmt-Pro-Imp-Phe-NH2: OPRD1 (biochemical pActivity 8.3); OPRK1 (biochemical pActivity 6.69); OPRM1 (biochemical pActivity 9.59)
H-Dmt-Tic-NH-CH2-Indn: OPRD1 (biochemical pActivity 8.3); OPRM1 (biochemical pActivity 8.68)
Acrylfentanyl (hydrochloride): OPRD1 (biochemical pActivity 8.31); OPRK1 (biochemical pActivity 8.31); OPRM1 (biochemical pActivity 8.31)
PD091909: OPRD1 (biochemical pActivity 8.33); OPRM1 (biochemical pActivity 9.86); OPRK1 (biochemical pActivity 9.38)
MC-CAM: OPRD1 (biochemical pActivity 8.35; cellular pActivity 8.23); OPRM1 (biochemical pActivity 9.34; cellular pActivity 8.32); OPRK1 (biochemical pActivity 7.54; cellular pActivity 7.8)
PD091913: OPRD1 (biochemical pActivity 8.37)
H-Dmt-Tic-(2S,3R)-beta-MeCha-Phe-NH2: OPRD1 (biochemical pActivity 8.39); OPRM1 (biochemical pActivity 6.77)
H-Cpa-Gly-Gly-Phe-Met-NH2: OPRD1 (biochemical pActivity 8.44); OPRK1 (biochemical pActivity 6.34); OPRM1 (biochemical pActivity 7.16)
H-Dmt-Tic-NH-(R)CH(CH2-COOH)-Bid: OPRD1 (biochemical pActivity 8.46); OPRM1 (biochemical pActivity 7.79)
NALBzoH: OPRD1 (biochemical pActivity 8.47); OPRL1 (biochemical pActivity 8.41)
TIPP: OPRD1 (biochemical pActivity 8.52)
DELTORPHIN C: OPRD1 (biochemical pActivity 8.54); OPRM1 (biochemical pActivity 6.3); OPRK1 (biochemical pActivity 5.13)
PD185752: OPRD1 (biochemical pActivity 8.54); OPRM1 (biochemical pActivity 8.62); OPRK1 (biochemical pActivity 7.52)
RTI-5989-25: OPRD1 (biochemical pActivity 8.55); OPRM1 (biochemical pActivity 9.07); OPRK1 (biochemical pActivity 7.41)
PD091907: OPRD1 (biochemical pActivity 8.56)
SPIROINDANYLOXYMORPHONE: OPRD1 (biochemical pActivity 8.56; cellular pActivity 7.86); OPRM1 (biochemical pActivity 7.84; cellular pActivity 7.05); OPRK1 (biochemical pActivity 6.23; cellular pActivity 6.54)
H-Dmt-Tic-Glu-NH2: OPRD1 (biochemical pActivity 8.59); OPRM1 (biochemical pActivity 5.87)
BIPHALIN: OPRD1 (biochemical pActivity 8.59; cellular pActivity 8.95); OPRK1 (biochemical pActivity 6.57); OPRM1 (biochemical pActivity 8.85; cellular pActivity 8.22)
Tyr-(S)-spiro-Aba-Gly-Phe-NH2: OPRD1 (biochemical pActivity 8.64); OPRM1 (biochemical pActivity 8.06)
PD091937: OPRD1 (biochemical pActivity 8.68)
ALPHACETYLMETHADOL: OPRD1 (biochemical pActivity 8.7); OPRK1 (biochemical pActivity 8.7); OPRM1 (biochemical pActivity 8.7)
PD185759: OPRD1 (biochemical pActivity 8.74); OPRM1 (biochemical pActivity 8.68); OPRK1 (biochemical pActivity 6.7)
H-Tyr-Tic-Phe-Phe-OH: OPRD1 (biochemical pActivity 8.75; cellular pActivity 8.56); OPRM1 (biochemical pActivity 5.76; cellular pActivity 4.64)
